Organism: Homo sapiens
Source: Enrichr library Enrichr Submissions TF-Gene Coocurrence
Set type: genes that most often occur with a transcription factor in gene lists submitted by users
Resource: http://amp.pharm.mssm.edu/Enrichr

Genes (299):
CDKN1B MRPS7 CD44 HOOK1 HSPB1 HES1 BIRC5 TMEM123 DNPEP NIBAN1 S100A6 SRSF7 TUBB SOAT2 DLC1 CEP55 SOX4 HMGB2 NUCB2 CDCA7 RPL9 SLC7A5 CENPF NAP1L1 TCEAL8
CTDSP2 CLIC4 SOCS2 LMO4 EZR SRSF3 PARP1 MARCKSL1 POLR1B FN1 RPLP0 ASNS PRG2 AURKB CCNA2 PLAC8 TMSB10 EEF1A1 SPARC TSC22D3 FHL1 SGK1 CYB5A HMGB3 GADD45A
JUN ABCA1 GLRX HMGN1 HNRNPU UBE2C CELF2 DDIT4 H3-3B CCN2 DUSP1 PCDHB16 RPL5 RPL35 ID1 MKI67 POLR1G IGFBP3 NRP1 CIRBP MRPS12 CD24 STOM TOB1 NCOA3
H2AZ1 MYH10 TSC22D1 ID3 MCM2 CITED2 PDLIM1 NUCKS1 CDH2 VIM EEF1B2 VCAN ODC1 ENO1 TCEAL9 CCNB1 WSB1 SMIM29 KLF6 KCTD12 EPRS1 RPS24 CLU CKAP2 CCND1
PPA1 RPS27L NUSAP1 IGFBP4 MLF2 PIGU TCF4 F2R LDHB SAT1 HOOK2 FADS1 PSAT1 DEK PHGDH ANP32E RRM2 MACROH2A1 LRIG1 FAM107B EIF3E MCM6 FTH1 PDCD4 PCNA
NFIA TMPO RPL22 NREP SYNCRIP SELENOP SRSF2 ADD3 ALCAM IFITM3 COLEC11 CSRP2 MT2A HIF1A HNRNPA2B1 TFPI IER3 SRGN LAPTM4B GMNN RHOB MGST1 CTSC TOP2A PTMA
RSL24D1 CDKN1A PKN1 GADD45B TXNIP RANBP1 CKS2 CXCR4 DDR2 EIF4A2 FSTL1 CADM1 PAICS ANXA2 MAT2A CCND2 TSPAN13 RPL14 B2M EFNA2 RND3 FANCA DPYSL2 DUT GJA1
DNMT1 FOS SRSF6 CA2 MAD2L1 ANXA1 SLC38A2 CXXC5 CNN3 LGALS1 THBS1 NFIB ZFP36L1 TIMP3 MCM5 EZH2 ZFP36L2 COTL1 ZFP36 LBR SERPINE2 BHLHE40 DHRS3 EGR1 SFPQ
SMC4 PRDX6 MCM3 MCM7 IDH2 BASP1 HSPD1 HMGN2 NFKBIA H2AZ2 LMNB1 MTHFD2 ETS1 FABP5 HMGB1 PITRM1 ATP1B1 ARL4C PSIP1 HSPA8 ADM RPL31 CENPE SERBP1 XBP1
CDK4 CSTB PRIM1 KIF11 BTG1 SLC38A1 PBK DBI SERPINB8 PDPK1 HSP90AB1 IDH1 CKS1B RPS15A RPL13 ADAMTS1 IFITM2 RGS2 ID2 POLR2D CDC20 MARCKS STMN1 MCM4 RAN
TFRC TPM1 ANXA5 PRNP USP1 TRAF3 PXDN SRSF1 EIF1 FZD9 LDHA TGFBI MYC GDF15 NPM1 BCAT1 DDOST RRM1 SINHCAF SET MEST HSPA5 RPS27A ITM2C CISD2
SH3BGRL BTG2 TOMM20 DUSP6 H1-0 IVNS1ABP CCN1 PTP4A3 OSTC DNAJA1 CELSR1 NASP GPI HSP90AA1 CDK1 IRF2BP2 ACTB GLUL HNRNPDL RBMX INSIG1 SLC2A3 HNRNPD TUBA1A

Set: ZNF22
